Organism: Mus musculus
Source: Rat Genome Database disease ontology annotations
Evidence codes: IMP mutant phenotype; ISO sequence orthology

Genes annotated directly (24):
- Asxl1 (ASXL transcriptional regulator 1): ISO from ClinVar PMID:25741868
- Trp63 (transformation related protein 63): ISO from ClinVar PMID:25741868
- Nkx2-5 (NK2 homeobox 5): ISO from ClinVar PMID:28492532
- Rit1 (Ras-like without CAAX 1): ISO from ClinVar PMID:25049390
- Myod1 (myogenic differentiation 1): ISO from ClinVar PMID:25741868
- Eya1 (EYA transcriptional coactivator and phosphatase 1): ISO PMID:24528972
- Arid1b (AT-rich interaction domain 1B): ISO from ClinVar PMID:25741868
- Ago4 (argonaute RISC catalytic subunit 4): ISO from ClinVar PMID:25741868
- Cdk5rap3 (CDK5 regulatory subunit associated protein 3): ISO from ClinVar PMID:25741868
- Fbn1 (fibrillin 1): ISO from ClinVar PMID:11875032
- Nlrp3 (NLR family, pyrin domain containing 3): ISO from ClinVar PMID:25741868
- Actn2 (actinin alpha 2): ISO from ClinVar PMID:28492532
- Mir200a (microRNA 200a): ISO from CTD PMID:33048239
- Efnb2 (ephrin B2): ISO from CTD PMID:30106123
- Xiap (X-linked inhibitor of apoptosis): ISO from ClinVar PMID:19398375
- Cdan1 (codanin 1): ISO from ClinVar PMID:25741868
- Six1 (sine oculis-related homeobox 1): IMP PMID:21385574; ISO PMID:24528972
- Mir429 (microRNA 429): ISO from CTD PMID:33048239
- Tbx4 (T-box 4): ISO from ClinVar PMID:25741868
- Aars2 (alanyl-tRNA synthetase 2, mitochondrial): ISO from ClinVar PMID:21549344
- Flnb (filamin, beta): ISO from ClinVar PMID:16752402
- Mir200c (microRNA 200c): ISO from CTD PMID:33048239
- Mks1 (MKS transition zone complex subunit 1): ISO from ClinVar PMID:16415886
- Setd2 (SET domain containing 2): ISO from ClinVar PMID:25741868

Genes annotated directly: ISO from ClinVar (5):
Cacna1c, Col2a1, Myrf, Tbx1, Wnt4

Further genes annotated to more specific terms (1):
Rspo2

Disease: Lung Agenesis
Identifier: DOID:9000096
Synonyms: congenital lung agenesis; primary pulmonary hypoplasia; pulmonary agenesis; pulmonary hypoplasia; unilateral lobar pulmonary agenesis; unilateral lung agenesis
Parent terms: is a lung disease; is a Multiple Abnormalities
Child terms with annotated genes: tetraamelia syndrome 2 (1)
